GO term: eukaryotic translation elongation factor 1 complex
Species: Candida tropicalis MYA-3404
Database: Gene Ontology annotations
Description: A multisubunit nucleotide exchange complex that binds GTP and aminoacyl-tRNAs, and catalyzes their codon-dependent placement at the A-site of the ribosome. In humans, the complex is composed of four subunits, alpha, beta, delta and gamma.
Identifier: GO:0005853
Parent terms: is a protein-containing complex; part of cytoplasm
Aspect: cellular component
Evidence codes: IEA electronic annotation

Genes annotated directly (1):
- CTRG_02705 (elongation factor 1-gamma): part of, IEA
